GO term: carbohydrate derivative binding
Species: Schizosaccharomyces pombe
Database: Gene Ontology annotations
Description: Binding to a carbohydrate derivative.
Identifier: GO:0097367
Parent terms: is a binding
Child terms with annotated genes: nucleoside binding (4); ribonucleotide binding (540); fructose-6-phosphate binding (1)
Aspect: molecular function
Further genes annotated only to more specific terms: 543
Evidence codes: IEA electronic annotation

Genes annotated directly (2):
- gfa1 (glutamine-fructose-6-phosphate transaminase): enables, IEA
- pgi1 (glucose-6-phosphate isomerase): enables, IEA
